has-let-71f1
Homo sapiens, miRecords validated targets

Validated targets (3):
- HMGA1 (high mobility group AT-hook 1): PMID 19179606
- HMGA2 (high mobility group AT-hook 2): PMID 19179606
- KRAS (KRas proto-oncogene, GTPase): PMID 19179606
